Organism: Homo sapiens
Source: ENCORI (starBase), predicted sites supported by Argonaute CLIP-seq

Targets (1156):
AAK1, AARS1, AASDHPPT, ABCC5, ABI2, ABLIM1, AC007192.1, AC008695.1, AC067968.1, AC068831.6, AC068946.2, AC091167.2, AC104472.3, AC244197.3, ACBD3, ACBD5, ACSL3, ACTN2, ACTR3, ACVR1, ACVR1B, ACVR2B, ADAMTS9, ADAR, ADARB1,
ADGRL4, ADO, ADRB1, AEN, AGO2, AGO3, AGPAT5, AIF1L, AKAP11, AKAP8, AKTIP, AL096711.2, AL135905.2, AL136295.5, AL353795.4, AL355312.5, AL358472.7, ALCAM, ALG10B, ANGPTL2, ANKFY1, ANKRD13C, ANKRD28, ANKRD46, ANKRD50,
ANKRD52, ANP32E, ANXA1, AP001273.2, AP1G1, AP3D1, AP3M1, AP3M2, APC, APP, APPBP2, APPL1, ARFIP2, ARHGAP18, ARID3A, ARK2N, ARL1, ARL4A, ARL6IP1, ARL6IP5, ARL6IP6, ARMC1, ARNT2, ARRDC3, ASAH1,
ASAP1, ASAP2, ASB1, ASB13, ASF1B, ASPH, ASXL2, ATG9A, ATM, ATMIN, ATP11A, ATP13A3, ATP1A1, ATP2A2, ATP5MF, ATP6V1D, ATP6V1G1, ATP8A1, ATP9A, ATXN2, ATXN7L3, AURKA, BAALC, BABAM2, BACE1,
BAG3, BAG4, BAP1, BASP1, BAZ1A, BAZ2A, BCAT1, BCL10, BCL11A, BCL2, BCL2L13, BCLAF1, BET1L, BICD1, BICD2, BIRC6, BLOC1S5-TXNDC5, BLZF1, BMP2, BMPR2, BNIP1, BNIP2, BNIP3L, BPNT2, BTG1,
BTLA, BZW1, C12orf75, C1orf159, C1orf198, C2CD2, C2orf68, C4orf46, C5orf24, C6orf120, C6orf89, CA2, CAB39, CALM2, CALM3, CAMK2G, CAMSAP2, CAMTA2, CANT1, CAPRIN1, CARNMT1, CASP3, CASQ2, CAV1, CBFA2T3,
CBX1, CBX5, CCDC127, CCDC14, CCDC47, CCDC88A, CCND1, CCND2, CCNE2, CCPG1, CCSAP, CD274, CD302, CD59, CD69, CD99L2, CDC123, CDC14A, CDC25B, CDC42EP4, CDC42SE1, CDC50B, CDCA5, CDK6, CDS1,
CDV3, CEBPA, CENPF, CENPQ, CEP15, CEP350, CEP44, CEP97, CERT1, CGN, CHAMP1, CHD3, CHD9, CHL1, CHML, CHORDC1, CHP1, CHST7, CHURC1, CIPC, CITED2, CLCC1, CLCN5, CLDND1, CLIC4,
CLIC5, CLINT1, CLOCK, CMAS, CMPK1, CMTM4, CNN3, CNOT7, CNST, CNTN2, COG2, COIL, COL4A1, COL5A1, COL5A2, COLEC12, COMMD10, COPG1, COX7A2L, CPD, CPEB3, CPNE8, CPS1, CR2, CREB1,
CREB3L2, CREBBP, CREBZF, CRLF3, CSE1L, CSRNP3, CSRP1, CSRP2, CTDSP1, CTDSPL, CTNNA1, CTNNB1, CUL4B, CYBRD1, CYP26B1, DAZAP1, DCAF16, DCK, DCP1A, DCPH1, DCTN4, DDI2, DDIT4, DDX18, DDX3X,
DDX3Y, DDX6, DENND4C, DEPDC1, DERL1, DIAPH1, DICER1, DIP2B, DIPK1B, DIRAS2, DKK3, DLAT, DLG1, DMXL2, DNAJB9, DNAJC10, DNAJC13, DNAJC16, DNER, DNM1L, DPAGT1, DR1, DSTN, DUSP2, DYNLL2,
DYNLT3, E2F3, E2F7, EAF1, EBF1, ECHDC1, EDC3, EDEM1, EEF1A1, EFCAB14, EHD4, EI24, EIF1AX, EIF2AK3, EIF3J, ELF1, ELMOD2, EN2, ENAH, ENPP4, ENSA, EPAS1, EPB41, EPB41L5, EPDR1,
ERBIN, ERO1A, ESM1, ESRP1, ETNK1, EXOC5, EZR, F2R, F3, FADS1, FAF2, FAM110B, FAM168B, FAM199X, FAM20B, FAM234B, FAM91A1, FANCG, FBXL5, FBXO11, FBXO22, FBXW2, FBXW8, FDFT1, FDX1,
FGD6, FGF1, FGF12, FGF2, FGF5, FHIP2A, FKBP1A, FKRP, FMNL2, FMR1, FN1, FNBP1L, FNDC3B, FNIP2, FNTB, FOXA1, FOXK2, FOXN2, FOXN3, FOXO1, FPGT, FRAT2, FRK, FRMD6, FURIN,
FUT9, FXR1, FYTTD1, FZD5, FZD6, G3BP1, GABRA1, GABRB2, GABRB3, GALNT2, GAN, GAPVD1, GATA6, GATAD1, GATD1, GCH1, GCLM, GDA, GDI1, GEMIN7, GFOD1, GFPT1, GID8, GJC1, GLUL,
GMEB1, GMFB, GNA13, GNAI1, GNAI2, GOLIM4, GOLM1, GPBP1, GPM6B, GPR107, GPSM2, GRB10, GRB2, GREM1, GRHL2, GRIA3, GRPEL2, GTF2H5, GTPBP4, H1-0, H2BC5, HABP4, HBP1, HDGF, HERPUD1,
HHEX, HIC2, HIF1A, HIF1AN, HIPK3, HMGA2, HMGB2, HMGB3, HNRNPA1, HNRNPAB, HNRNPF, HNRNPK, HNRNPL, HOPX, HP1BP3, HPDL, HSD17B12, HSDL1, HSPA4L, HSPA5, HSPB7, HSPE1-MOB4, HTD2, HYCC1, HYOU1,
ICE1, IDH1, IDS, IER5, IFIT5, IFNAR1, IGF2BP1, IGFBP3, IGFBP4, IGFBP5, IKZF2, IL10, IMPA1, ING5, INSIG1, INTS6, IPO8, IPO9, IQGAP1, IQSEC1, IRF2BP2, IRF9, ITCH, ITGB8, ITM2B,
JARID2, JCAD, JCHAIN, JKAMP, JOSD1, JPT2, KANSL3, KAT7, KATNAL1, KATNBL1, KBTBD8, KCTD12, KCTD2, KCTD20, KDM3A, KHDRBS1, KIAA0408, KIAA1549L, KIAA1958, KIAA2013, KIDINS220, KIF1C, KIF23, KLF12, KLF9,
KLHDC10, KLHL21, KLHL28, KLHL42, KMT2A, KMT2C, KMT2D, KMT5A, KPNA1, KPNA3, KPNA4, KRAS, LAMC1, LANCL3, LARS2, LATS2, LBR, LCOR, LDB3, LEPROTL1, LETMD1, LFNG, LIFR, LIMCH1, LIMK1,
LIN7C, LMO3, LNPEP, LOX, LPAR1, LPGAT1, LPIN2, LRATD2, LRP11, LRP6, LRRC1, LTAP1, LUC7L3, LUZP1, LYSMD3, MAGOHB, MAGT1, MALT1, MAMLD1, MAP1B, MAP1LC3B, MAP3K1, MAP3K2, MAP4K4, MAP6,
MAP9, MAPK1IP1L, MAPK6, MAPKAPK2, MAPKBP1, MARCKS, MBNL2, MBP, MBTPS2, MCFD2, MCL1, MCM10, MDM2, MED10, MED17, MED20, MED23, MEIS2, MESD, MEST, METAP2, METTL9, MFAP3L, MFSD12, MFSD6,
MGAT4A, MIB1, MID1, MIDEAS, MINDY2, MINPP1, MIS18BP1, MISO1, MKLN1, MLEC, MME, MMGT1, MMRN2, MMS22L, MOB4, MORF4L2, MOSPD1, MREG, MRPL20, MRPL34, MRPL57, MRPS35, MRTFB, MSANTD4, MSH6,
MSL2, MSRB3, MTCH2, MTDH, MTHFD2, MTMR4, MTMR9, MTURN, MTX3, MYLIP, MYO1B, MYO1C, MYO6, MZT1, NAA50, NAMPT, NAP1L1, NAV1, NAV2, NBPF10, NCAM1, NCBP3, NCEH1, NCLN, NCOA2,
NDFIP1, NDFIP2, NDRG1, NDST1, NEBL, NECAP1, NEGR1, NEMP1, NES, NEU3, NFAT5, NFATC3, NGRN, NHLRC3, NID1, NIPA1, NIPSNAP2, NKIRAS1, NKTR, NLK, NME1, NOG, NOLC1, NOVA1, NPNT,
NPTXR, NR1D2, NR2F2, NR4A1, NRXN3, NSD2, NSD3, NUAK2, NUCKS1, NUDCD3, OAT, OAZ1, OSBPL1A, OSBPL8, OSTM1, OTUD4, OXA1L, OXSR1, P4HA1, PAK2, PALLD, PALM2AKAP2, PAM, PANK3, PAQR3,
PAWR, PCGF5, PCMTD2, PCNX1, PCOLCE2, PDCD7, PDE5A, PDE7A, PDGFB, PDGFC, PDGFRA, PDHX, PDIK1L, PDK1, PDLIM5, PDZD8, PEAK1, PELI1, PERP, PEX19, PGAP1, PGM2L1, PGRMC1, PHC3, PHF21A,
PHF3, PHF6, PHLDA1, PHLPP2, PICALM, PIK3C2B, PIK3CA, PIK3R1, PIK3R2, PIP4K2A, PIP5K1A, PITHD1, PITPNA, PLCL1, PLEKHA1, PLEKHA5, PLEKHF2, PLIN4, PLOD2, PLPBP, PLS3, PLSCR3, PLXNA2, PMEPA1, PNPO,
PNRC2, PODXL, POGK, POGZ, POLE3, POLR1B, POLR2K, POLR2M, POM121, PPA1, PPCS, PPM1A, PPM1B, PPM1H, PPP1CB, PPP1R26, PPP1R8, PRC1, PRCP, PRDM1, PRDM4, PRDX1, PREPL, PRKACA, PRKACB,
PRKAR2B, PRKCA, PRKCI, PRKDC, PRKX, PRPS2, PRSS23, PSD3, PSIP1, PSMA1, PSMA4, PTBP3, PTCD3, PTEN, PTGES3, PTN, PTP4A1, PTPN3, PUDP, PURB, PUS1, PUS3, PVR, PYCR2, QKI,
QSER1, RAB18, RAB5A, RAB5C, RAB8B, RABEP1, RALA, RAN, RAP1A, RAPGEF4, RAPGEF6, RASA1, RASAL2, RASGRP3, RBAK, RBBP5, RBBP7, RBFOX2, RBM19, RBM25, RBM26, RBM3, RBM39, RBM41, RBMS1,
RC3H2, RCAN1, RCAN2, RCBTB1, RCN2, REEP5, RELL1, RFC1, RFK, RFX5, RHOU, RICTOR, RIDA, RIF1, RIMS1, RMDN3, RNF11, RNF114, RNF115, RNF144B, RNF166, RNMT, RNPS1, RO60, RORB,
RPA2, RPL13A, RPL22, RPL23A, RPP14, RPRD1A, RPS21, RPS6KC1, RRM2B, RTCA, RTN3, RUFY2, RUNDC1, S1PR1, SACS, SAMD4A, SAR1A, SARAF, SART3, SAV1, SCAMP5, SCARB2, SCD, SCN9A, SCOC,
SCRN1, SDAD1, SDHD, SEC11A, SEC23A, SEL1L, SELENOI, SEPTIN7, SERBP1, SERINC3, SERPINE2, SERTAD2, SESN3, SESTD1, SETD7, SETX, SFN, SFPQ, SFRP1, SFT2D3, SFXN3, SGPP1, SH3BP5, SIAH2, SIK1,
SIKE1, SINHCAF, SIRPA, SIRT1, SKA2, SKP2, SLAIN1, SLC12A2, SLC19A2, SLC1A1, SLC1A2, SLC23A2, SLC25A13, SLC25A24, SLC25A3, SLC25A30, SLC25A36, SLC25A40, SLC26A2, SLC31A1, SLC35F1, SLC35F5, SLC35F6, SLC36A1, SLC39A1,
SLC39A10, SLC39A14, SLC39A8, SLC43A3, SLC46A3, SLC6A6, SLC7A1, SLC7A11, SLC9A3, SMARCD2, SMG1, SMIM13, SMPD1, SMURF1, SNAI2, SNAP23, SNIP1, SNRNP200, SNRNP27, SNTB1, SNX1, SNX16, SNX27, SOAT1, SORBS1,
SORL1, SOX4, SOX5, SOX9, SP1, SPAG9, SPART, SPATS2L, SPCS3, SPECC1L, SPINT1, SPOCK2, SPRED1, SPRY4, SPTBN1, SREK1IP1, SRP72, SRP9, SRSF11, SRSF4, SRSF7, SRSF9, SSH2, SSR3, SSU72,
SSX2IP, ST3GAL4, STAM, STARD4, STAT3, STEAP2, STK38L, STOM, STOX2, STRN3, STX12, STX16, STX2, STX3, STX6, STX7, STXBP5, SUDS3, SULF1, SUMF1, SURF4, SUV39H1, SUZ12, SYNGR2, SYPL1,
SYS1, SYT13, TACC1, TAF7, TAF8, TANC1, TANC2, TAOK1, TARDBP, TBC1D10B, TBC1D13, TBC1D20, TBC1D2B, TBC1D5, TBC1D9, TBL1XR1, TCEA1, TCEAL4, TCF4, TCP1, TEAD1, TENT4B, TENT5A, TENT5C, TET2,
TET3, TFAM, TFAP2C, TGFBR1, TGFBR2, TGOLN2, THBD, THBS1, THEM4, THOC2, THUMPD3, TIMP3, TINF2, TJP1, TM9SF4, TMCO1, TMED2, TMED7, TMEM109, TMEM127, TMEM167A, TMEM167B, TMEM245, TMEM256-PLSCR3, TMEM33,
TMEM51, TMEM64, TMEM65, TMF1, TMOD2, TMTC3, TNFAIP1, TNFRSF10B, TNFRSF10D, TNPO1, TOB2, TP53INP2, TPM1, TRAK2, TRAM1, TRAM2, TRIM35, TRIM44, TRIP12, TRIQK, TSC1, TSC22D2, TSPAN12, TSPAN13, TTC14,
TUB, TUSC2, TUT4, TWSG1, TXNDC5, TXNIP, TXNL1, TXNRD1, TYW3, TYW5, U2AF2, UACA, UAP1, UBA2, UBAP2L, UBE2E3, UBE2G1, UBE2J1, UBE2K, UBN1, UBR3, UBXN2B, UBXN7, UFL1, UGCG,
UGT8, UMAD1, UNK, UPRT, UQCRB, USO1, USP22, USP31, USP53, USP8, UTRN, VAMP3, VANGL2, VCF1, VHL, VIM, VMA21, VPS13C, VPS13D, VPS39, VPS53, WASF2, WBP4, WDCP, WDR44,
WDR82, WNK1, WSB1, XIAP, XPC, XPO4, XPO7, YEATS2, YOD1, YPEL2, YTHDF3, YWHAB, YWHAG, YWHAQ, YWHAZ, YY1, YY1AP1, ZBTB21, ZBTB33, ZBTB41, ZBTB5, ZBTB8A, ZCCHC14, ZDHHC18, ZDHHC21,
ZDHHC22, ZDHHC23, ZDHHC5, ZDHHC9, ZEB1, ZFAND5, ZFHX3, ZFP30, ZFYVE21, ZFYVE26, ZHX2, ZMIZ1, ZMYM3, ZNF106, ZNF107, ZNF12, ZNF121, ZNF124, ZNF146, ZNF181, ZNF207, ZNF236, ZNF24, ZNF26, ZNF264,
ZNF284, ZNF292, ZNF3, ZNF302, ZNF33B, ZNF362, ZNF365, ZNF518B, ZNF529, ZNF532, ZNF543, ZNF592, ZNF597, ZNF614, ZNF621, ZNF627, ZNF629, ZNF652, ZNF655, ZNF664, ZNF704, ZNF770, ZNF772, ZNF792, ZNF800,
ZNF84, ZNF91, ZRANB1, ZSWIM3, ZSWIM6, ZYG11B

microRNA: hsa-miR-384
